# miR-320-3p

Organism: Mus musculus
Source: TargetScan Mouse
Method: predicted from conserved seed matches in 3' UTRs; 8mer sites are usually the strongest, then 7mer-m8 and 7mer-A1

Predicted targets whose best site is 7mer-1a (161):
Yod1, Smarce1, Hif1an, Trim36, Hipk2, Cacna1c, Plcg1, Pfkm, Emilin2, Atp5mc1, Tnks2, Slc6a6, Fbxo42, Nrg3, Zfp664, Ube2z, Rapgefl1, Mtmr12, Trim32, Herpud1, Qser1, Tmem151b, Tbx2, Stk4, Zfp516,
Trabd2b, Tmem255a, Sesn3, Pde12, Zfp292, Lrp6, S1pr1, Mb21d2, Elovl6, Ecpas, Pard6b, Gm6133, Nlgn3, Fam135b, Kdsr, Cybrd1, Tmcc1, Stk24, Ppp1cb, Csnk1e, Hs6st1, Smarcc1, Plekha5, Homer2, Kctd9,
Fbxo28, Dnajc16, Dcbld2, Slc7a14, Fxr1, Slc36a4, Plxdc2, Rit1, Prtg, Srpk2, Vps4b, Dmd, Prdm11, Ern1, Pard6g, Zbtb7a, Myl12a, Fbxl3, Ppp1r3f, Ankfy1, Tanc2, Emx2, Tbc1d15, Cdkn1c, Tasor,
Mansc1, Zfyve16, Wdr1, Myo10, Fam199x, Ank, Vkorc1l1, Pakap, Srek1ip1, Ncbp3, Hic2, Naa15, Adipor1, Fat1, Sntb2, Onecut2, E130308A19Rik, Hsph1, Chst11, Chsy3, Rhobtb3, Kbtbd2, Cbarp, Mblac2, Dlg1,
Spacdr, F13a1, Crk, Hnrnpa2b1, Mxi1, Pilra, Tcea1, Retsat, Pde4d, Tgfbr2, Epn2, Taf4b, Rsbn1l, Tmem245, Pcmtd1, Mme, Blcap, Jup, Hspa4, Pdk3, B3galnt2, Slc25a51, Slc25a12, Naa20, Armc1,
Agfg1, Retreg1, Gulp1, Arhgap5, Pcdh1, Zfp316, Npc1, D16Ertd472e, Dhx40, Tpd52, E2f1, Dpysl3, Arl4a, Armc10, Ptprb, Magi2, Tiparp, Ets2, Unkl, Fam204a, Chmp4c, Ago3, Tfap2b, Pabpc4l, Atp11a,
Xpo7, Otud7b, Sfmbt1, Mrtfb, Ccnd2, Cnbp, Gnpda2, Stim2, Zmiz1, Gid4, Trmt2a

Predicted targets whose best site is 7mer-m8 (301):
1700067K01Rik, Abhd13, Acap2, Acvr1c, Adgrl1, Aff4, Agap1, Ago2, Alkbh3, Ankrd12, Ankrd52, Ap3m1, Arf2, Arfgef2, Arhgap1, Arhgef5, Arid5b, Arpc5, Asxl2, Atg14, Atl3, Atp6v1a, Atpaf1, Atrx, B4galt4,
Bambi, Banp, BC051076, Bean1, Bmpr1a, Brap, Cacnb4, Cald1, Calm3, Caln1, Camta1, Caskin1, Cbln1, Ccdc117, Ccdc122, Ccdc85b, Cdh2, Cela1, Cep170, Cers6, Cfap36, Cgref1, Chek1, Chic1, Chtf8,
Clasp1, Cmpk1, Cnnm2, Cnot4, Copg2, Cpeb1, Crkl, Ctnnb1, Cux1, Cyrib, Cyth1, D630045J12Rik, Dag1, Dcaf12, Dcun1d3, Dele1, Dnaaf2, Dner, Edc3, Eea1, Eif2b1, Eif3j1, Emc7, Enah, Erbb4,
Ereg, Ermap, Esyt1, Exo1, Faf2, Fam117b, Fam120c, Fank1, Fbxl17, Fbxo11, Fhip2a, Fkbp1a, Flrt3, Foxj3, Ftl1, Fzd3, Fzd8, Gabpb1, Gcnt4, Gdap1, Ggcx, Gjd2, Gm15557, Gpr88, Grb2,
Grin2a, Gspt1, Gspt2, H3f3b, Hacd4, Hdac4, Hectd2, Helz, Hivep2, Hnrnpc, Hoxb4, Ide, Igf1r, Ikzf2, Il1rapl1, Ildr2, Ina, Insyn2a, Ipo5, Ipo7, Kat6b, Kat7, Kcnc3, Kdm2a, Kdm5a,
Kdm5b, Khdrbs1, Klhdc10, Klhl36, Kmt5b, Lage3, Las1l, Lats1, Limch1, Lingo2, Lix1l, Lrrc40, Maml3, Mapk8ip3, Mapk9, Mat2a, Mdga2, Meis1, Meis2, Mex3a, Mier1, Mindy3, Mmp16, Mn1, Mob1b,
Mob3c, Mpv17l, Mrps25, Msi2, Mtcl2, Mtf2, Mtss1, N4bp1, Naa11, Nalf1, Ncdn, Necap2, Nek9, Nln, Nova1, Nr2c2, Nr4a2, Nsl1, Oaz1, Otp, Otud7a, Pacrgl, Pak4, Parp8, Pcsk7,
Pdzrn3, Pfn4, Phc1, Phf1, Phf8, Plag1, Plcb2, Plcxd2, Plekhf2, Plk2, Pogz, Pole4, Ppm1f, Ppp1r11, Ppp1r16b, Ppp1r3b, Ppp2r2c, Prkg1, Prorsd1, Prss12, Purb, Rab18, Rab27a, Rad18, Rad9a,
Rap1a, Rap2b, Rassf2, Rbm45, Rbms3, Rc3h1, Rc3h2, Reep1, Rgp1, Rgs5, Rhog, Rlig1, Rmdn3, Rnf141, Rnf20, Rnf34, Ro60, Rsf1, Runx1, Sdhc, Sdk1, Sema3a, Senp5, Serping1, Sh2d4b,
Sh3rf1, Shisa7, Slc10a3, Slc38a1, Slitrk3, Smc2, Smg7, Smim15, Smtnl2, Sobp, Son, Sorbs2, Spcs2, Spred2, Sptssa, Srsf7, Srxn1, Stag2, Strbp, Stum, Sugt1, Supt16, Syncrip, Taok1, Tax1bp1,
Tbc1d10a, Tbl1xr1, Tbx4, Tcf4, Tet1, Tfdp2, Tgfbr1, Thap3, Tial1, Tlk2, Tmem108, Tmem218, Tmem263, Tmem47, Tmem9b, Tnfrsf21, Tnks, Tnrc6b, Tomm70a, Tpm3-rs7, Trim41, Tsc1, Tuba4a, Twf1, Txlna,
Ube2d2a, Ube4a, Ubn2, Ulk1, Usp15, Usp20, Usp37, Vim, Wac, Wars2, Wls, Wtap, Xbp1, Xkrx, Xpo1, Yes1, Ythdf3, Ywhaq, Ywhaz, Zc3h12c, Zeb2, Zfp281, Zfp609, Zfp652, Zfp879,
Zic3

Predicted targets whose best site is 8mer (204):
Ankrd13a Kcns3 Igfbp4 Katnbl1 Foxq1 Mrps16 Mkln1 Rpl15 Smarcd2 Bahd1 Ckap5 Pdzd8 Mier3 Lancl1 Rnf24 Cenpf Hycc2 Flvcr1 Vps37b Ywhah Nfia Mtdh Bmi1 Negr1 Phc3
Arl8b Qsox2 Gnai1 Npas2 Crebrf Kif2a Klhl7 Hip1r Pbx3 Syngr2 Cnksr2 U2surp Tstd2 Cacng2 Ak4 Kcnip4 Cdh20 Arhgap29 Dlg2 Idi1 Pcdha10 Arid2 Triap1 Nacc2 Mindy2
Adgrf5 Dazap1 Spopl Prps1l3 Gpr101 Saal1 Gns Cdk6 Runx1t1 Itsn1 Igf2bp3 Fancf Tpd52l2 St8sia4 Ldlrad4 Stk35 Slc5a9 Crybg1 Serbp1 Ccser1 Klf13 Plk3 Gpr50 Brcc3 Zfp113
Oaf Btg2 Tmem64 Fabp5 Cdk13 Sec63 Klf5 Nme2 Glis3 Smad2 Brwd3 Gm10742 Prps1 Gmeb1 Noxa1 Tceal1 Pan3 Skp1 Cpd Armcx2 Tomm6 Zc3h14 Slc25a35 Satb2 Zdhhc15
Cmtr2 Kdm7a Cemip2 Gxylt1 Gabpb2 Nme1-nme2 Entpd4b Nufip2 Hgsnat Susd6 Rac1 Plppr1 Rap2c Sh2b3 Alg9 Rnd3 Nsmce3 Rai2 Pou2f1 Nap1l5 Spice1 Rasa1 2210408I21Rik Ppp3r2 Mllt3
Zc3h7b Ptpn21 Esrrg Prr15l Cnot7 Nrg4 Trpm3 Dtna Kcna6 Lmo3 Gm9747 Ube2d3 Sass6 Csrnp3 Pak5 Wipf3 Pten Bcap29 Nrp1 Ell2 Plxnc1 Ar Gja8 Tnik Naa40
Rgs17 Ctsl Fgd4 Rgs9bp Nck1 Hnrnpa3 Dcc Extl2 Bod1l Tent4b Zswim6 Nus1 Pcdh19 Dcp1a Alg14 Atf7 Mex3b Evx2 Ing5 Bmp2k Pura Arpp19 Zc3h15 Cldn23 Pcgf3
Dhdds Mex3d Tmem126a Eya4 Dennd5b Rassf8 Cdc42bpa Mocs2 Hey1 Hs6st3 Dhx15 Gm53 Desi2 Umad1 Pbx1 Entpd4 Elovl2 Pigk Spry4 Caprin1 Hoxa10 Dpy30 Icmt Pik3r1 Papln
Ino80d Cmtr1 Cops2 Syt13
